Relations of Homo sapiens CLDN10 in MSigDB transcription factor motif sets, through Pathway Commons

CLDN10 has its expression controlled by AR; CEBPB; GATA1; HNF1A; HNF4A; NF1; NR2F2; NR3C1; RUNX1.